# TFDP3 (transcription factor Dp family member 3)

Organism: Homo sapiens
Source: ChEA3 tissue library, adipose
Content: genes co-expressed with the factor in samples of this tissue

Co-expressed genes (300):
OR4C3, GRXCR1, RPL23AP12, ERVV-2, PRDX3P3, RP11-573G6.2, NHP2P2, TSEN15P1, RP11-46P12.1, SERPINE4P, CTD-2266L18.1, OTOP1, RPS23P4, SPINT3, ZNF970P, APOOP5, RFKP1, SLC25A5P7, SEPTIN14P21, RP11-216P16.7, AC005229.7, RP11-758I14.2, RPL12P5, NEK4P2, RPL12P43,
RPS29P6, GSTM2P1, C11orf98P1, TUBB4BP3, FABP5P2, HSPA8P20, GS1-111G14.1, FAM27E4, RP11-131M6.3, RP11-344N17.9, OR8D2, RP11-249C24.12, RP3-334F4.2, HMGB1P28, MGAT2P1, OR8L1P, CYCSP22, MTCYBP17, AP000705.6, RP5-905H7.6, OR8G2P, KRT18P32, RP11-726G23.10, RP11-272G22.3, OR4A16,
RP5-905H7.7, RP11-1137G4.5, YWHAEP4, RP11-336N8.4, EIF4EP3, RP11-356O22.4, RP11-63E16.1, OR4R2P, AC005040.3, RP4-801G22.2, RP4-613B23.5, HNRNPA1P61, RPS11P1, KRT18P11, TRIM51G, OR52D1, RP11-690D19.1, CH507-254M2.4, SLC20A1P2, GIPR, AC092601.1, RP4-614C10.3, RP11-355I22.8, OR2AP1, HIGD1AP10,
TBC1D3P1, DBIP1, RP1-232L24.1, RP11-490P13.2, OR1A2, CYCSP11, RP11-618I10.4, KB-1562D12.2, IGHVII-51-2, RPL13P, OR8G3, LEUTX, RP11-366M4.14, OR2M7, OR5AC1, RARRES2P7, UGT1A2P, RP11-285M22.2, CTA-313A17.5, RP11-10F11.4, RP1-62D2.4, RP11-366M4.18, IGKV3OR22-2, MTND5P4, CLNS1AP1,
RP11-315O8.1, PTP4A1P5, RP11-294C11.7, RP11-90H3.2, RP11-182J1.11, RP11-699A7.1, MRPL50P1, RP11-1195F20.7, RP11-227H4.1, RP4-753D5.3, KRTAP6-3, RP11-583F24.4, BCAS2P3, RP11-45P22.2, OR6C65, VENTXP2, OR5M12P, CYP4F27P, UBE2V1P8, RP11-146D12.6, RP11-327I22.3, RP11-627D16.2, RP11-497J7.1, RP3-382I10.2, RPL7P30,
RP11-393M18.5, IGKV2-14, RP4-799G3.2, RPL30P10, MARK2P5, RP11-25D10.1, RP4-717M23.2, FDPSP6, UGT1A11P, OR7E39P, SUMO2P12, MRPS16P1, PAXBP1P1, AC092638.1, ELOCP3, UBQLN4P2, KRT18P64, RP4-620F22.3, RP1-20I3.3, GAPDHP26, AMELY, PRAMEF30P, RP11-323I14__A.1, SUMO2P7, RP11-736K12.1,
RPS6P12, AC018880.1, RP3-323B6.1, RP11-25J3.2, UBTFL2, OR4C7P, RP11-344N17.11, LL22NC03-22A12.9, AC007326.9, UMODL1, RP5-1046G13.2, RP11-632K20.8, RP11-440E5.1, U66059.29, RP4-663N10.2, AC002523.1, OR4D9, ZNF877P, AC124944.4, OR4K11P, ISCUP1, SNRPGP9, FGF6, GS1-383H3.6, RPL21P103,
PLCE1P1, PNRC2P1, CDH12P1, CDH12P3, RP11-974F13, AL050303.11, RP11-56P9.4, OR9M1P, CRYGA, CFAP144P1, RP11-436P7.2, KRT125P, FGF7P1, GU182343.1, TRIM77, ATP5MFP3, DUX4L46, PRAMEF27, RPS2P6, MTND4P3, RPS6P23, BSX, RP11-795A2.3, SRSF1P1, RP5-945F2.1,
OR52M1, RP11-173M1.3, AC108938.3, RP11-719N22.1, RP11-294C11.11, TEX47, OR11Q1P, PRELID3BP11, CALM2P4, RP11-391J13.1, GTF3AP6, RP11-438F14.10, CTA-369K23.1, ECEL1P1, RPL17P46, RP11-80F22.16, RP11-72J9.1, ZNF736P8Y, RP5-998G20.1, RP1-209B9.2, KRTAP15-1, RP11-552E4.2, SNRPCP2, TAAR9, RP11-440L16.1,
RP11-759A9.2, RP11-747I9.1, COX6B1P2, RP11-348M3.6, RP11-457P14.6, BX682235.1, OR7L1P, FRG2MP, AC092570.4, OR52Y1P, CSHL1, ARL2BPP4, OR5H4P, RP11-775E10.1, RP11-313I2.8, UGT2B26P, OR6C70, RPS17P17, IGKV2D-14, DYNLL1P1, RP11-8J23.1, NUS1P3, APOOP3, SLC25A15P4, RP11-12D5.2,
MAGEA9, NDUFA5P12, RP11-303G3.10, CDRT15P5, AC115115.4, RP11-74D3.2, RP11-163O19.11, LL22NC03-23C6.12, RP11-561G1.3, PIGPP2, OR5AL2P, CCNB1IP1P2, RP5-925F19.1, RP5-1128N12.2, CTC-436K13.4, CEP57L1P1, KRTAP22-1, CYCSP25, CYCSP46, FAM166AP6, OR4C14P, RPL7AP13, VN1R32P, RANP3, RP11-226P1.1,
RP11-494I9.1, RP11-453D21.1, OR8B8, RP11-272M24.2, TRAV32, RP11-119H12.3, LBHD1, AC098592.7, OR5M10, AC006548.26, MRPS35P3, SERBP1P2, OR2T11, CST13P, OR52Z1, AE000660.21, RP11-629P16.1, PHKBP1, OR2T10, RP11-72M10.5, RP11-79C23.1, GSTO3P, RP6-60B16.1, LL0XNC01-177E8.2, RP11-332E4.1
